Relations of Homo sapiens SUMF2 in curated interaction databases, through Pathway Commons

SUMF2 interacts with ABHD11 (BioGRID) [PMID 31536960]; AK1 (BioGRID) [PMID 31536960]; AK2 (BioGRID) [PMID 31536960]; AK3 (BioGRID) [PMID 31536960]; AK4 (BioGRID) [PMID 31536960]; ANKRD40 (IntAct/BioGRID) [PMID 26186194, 28514442, 33961781]; APBB2 (IntAct) [PMID 32814053]; APEX1 (BioGRID) [PMID 28986522]; APOD (IntAct/BioGRID) [PMID 26186194, 28514442, 33961781]; ARSK (BioGRID) [PMID 33961781]; BCAR1 (BioGRID) [PMID 33001583]; CACNA1A (IntAct/BioGRID) [PMID 21078624]; CALR3 (BioGRID) [PMID 34079125]; CALU (BioGRID) [PMID 34079125]; CANX (BioGRID) [PMID 35271311]; CCT3 (BioGRID) [PMID 33961781]; CCT6B (BioGRID) [PMID 33961781]; CDK7 (BioGRID) [PMID 36042349]; CKMT1A (BioGRID) [PMID 35831314]; CKMT1B (BioGRID) [PMID 35831314]; CLU (BioGRID) [PMID 26186194]; COA4 (BioGRID) [PMID 31536960]; CTSD (IntAct) [PMID 32814053]; DGUOK (BioGRID) [PMID 31536960]; DYNC2I2 (BioGRID) [PMID 26186194].
SUMF2 interacts with E2F4 (BioGRID) [PMID 35253629]; ELAVL1 (BioGRID) [PMID 19322201]; FAHD1 (BioGRID) [PMID 31536960]; FBXW7 (IntAct/BioGRID/HPRD) [PMID 16169070]; FUBP3 (BioGRID) [PMID 35831314]; GRHPR (BioGRID) [PMID 31536960]; GRN (IntAct) [PMID 32814053]; H2AX (IntAct/BioGRID) [PMID 20000738]; HSPA2 (BioGRID) [PMID 33961781]; HSPB1 (IntAct) [PMID 32814053]; HTT (IntAct) [PMID 32814053]; IDS (IntAct) [PMID 15962010]; KIF1B (IntAct) [PMID 32814053]; LMBR1L (BioGRID) [PMID 31073040]; LRRC59 (BioGRID) [PMID 34079125]; LYPLA1 (BioGRID) [PMID 31536960]; LYPLAL1 (BioGRID) [PMID 31536960]; MSRB2 (BioGRID) [PMID 31536960]; PDIA4 (BioGRID) [PMID 34079125]; PLD4 (BioGRID) [PMID 35007762]; SEC61B (BioGRID) [PMID 34079125]; SGSH (IntAct) [PMID 15962010]; SOD1 (BioGRID) [PMID 31536960]; SUMF1 (IntAct) [PMID 15962010]; SYNE3 (BioGRID) [PMID 34079125].
SUMF2 interacts with TGOLN2 (BioGRID) [PMID 35696571]; TMEM106B (BioGRID) [PMID 33545068]; TRIAP1 (BioGRID) [PMID 31536960]; TRIM67 (BioGRID) [PMID 36215168]; TTR (IntAct) [PMID 32814053]; TUBA1A (BioGRID) [PMID 33961781]; TXN2 (BioGRID) [PMID 31536960]; TXNDC12 (BioGRID) [PMID 31536960]; VCP (BioGRID) [PMID 29599191]; WFS1 (IntAct) [PMID 32814053]; ZDHHC17 (IntAct/BioGRID) [PMID 24705354]; ZFYVE9 (IntAct/BioGRID/HPRD) [PMID 15231748]; ZRANB1 (BioGRID) [PMID 35944360].